Roundabout binding
Mus musculus, Gene Ontology annotations

Binding to Roundabout (ROBO) receptor, a transmembrane receptor.

Identifier: GO:0048495
Parent terms: is a signaling receptor binding
Aspect: molecular function
Evidence codes: IBA biological aspect of ancestor; IEA electronic annotation; IPI physical interaction; ISO sequence orthology

Genes annotated directly (5):
- Slit3 (slit guidance ligand 3): enables, IBA; IEA; ISO
- Tgfb1i1 (transforming growth factor beta 1 induced transcript 1): enables, IEA; ISO
- Slit1 (slit guidance ligand 1): enables, IPI with UniProtKB:O55005 PMID:10433822; IBA; IEA; ISO
- Myo9b (myosin IXb): enables, ISO
- Slit2 (slit guidance ligand 2): enables, IBA; IEA; ISO

Genes annotated directly: enables, IBA (4):
Igfals, Lgr4, Rtn4r, Rtn4rl1
